Organism: Homo sapiens
Source: PathWhiz, Enrichment Map gene sets

Genes (17):
- AMDHD2 (amidohydrolase domain containing 2)
- CHIT1 (chitinase 1)
- CMAS (cytidine monophosphate N-acetylneuraminic acid synthetase)
- GFPT1 (glutamine--fructose-6-phosphate transaminase 1)
- GNE (glucosamine (UDP-N-acetyl)-2-epimerase/N-acetylmannosamine kinase)
- GNPDA1 (glucosamine-6-phosphate deaminase 1)
- GNPNAT1 (glucosamine-phosphate N-acetyltransferase 1)
- HEXA (hexosaminidase subunit alpha)
- HK1 (hexokinase 1)
- NAGK (N-acetylglucosamine kinase)
- NANP (N-acetylneuraminic acid phosphatase)
- NANS (N-acetylneuraminate synthase)
- NPL (N-acetylneuraminate pyruvate lyase)
- PGM3 (phosphoglucomutase 3)
- RENBP (renin binding protein)
- SLC17A5 (solute carrier family 17 member 5)
- UAP1 (UDP-N-acetylglucosamine pyrophosphorylase 1)

Pathway: Amino Sugar Metabolism
Identifier: PW000008
